Cell type: endometrial stromal cell, placenta
Species: Homo sapiens
Database: Human Reference Atlas ASCT+B tables
Located in: endometrial stroma
Organ: placenta
References: https://doi.org/10.3390/cells1041061; https://doi.org/10.1016/j.jcyt.2017.03.001; https://doi.org/10.1186/s13287-017-0757-1; https://doi.org/10.1095/biolreprod51.4.739; https://doi.org/10.1095/biolreprod.108.075226

Gene markers (5):
- CD44 (CD44 molecule (IN blood group))
- THY1 (Thy-1 cell surface antigen)
- ENG (endoglin)
- ANPEP (alanyl aminopeptidase, membrane)
- MME (membrane metalloendopeptidase)
